Set: IPC298 SKIN TenPx08
Species: Homo sapiens
Database: Enrichr library CCLE Proteomics 2020
Set type: proteins with high abundance in a cell line or tissue by mass spectrometry
Resource: https://portals.broadinstitute.org/ccle

Genes (195):
ABCA13, ABCA5, ABCF3, ABI1, ACP5, ADGRE5, ADRA2A, AFG1L, AMPD2, ANKS1A, ANKS1B, AP1S2, ARHGDIA, ARL6IP4, ARL6IP6, ARMC9, ATOX1, ATP6V1B2, BAALC, BFAR, BPIFB2, BRI3, BRWD3, CAMKK2, CASP1,
CBR1, CBR3, CC2D1A, CEMIP, CHURC1-FNTB, CLTCL1, CPEB2, CPEB3, CPOX, CRTC1, CSTB, CYGB, DAAM2, DCLRE1C, DCX, DEAF1, DNHD1, DSTYK, DTWD2, EEF1A1, EML6, F7, FABP5, FABP7, FIG4,
FOXK1, GAPDH, GARS1, GDI2, GET3, GGA1, GK, GNG2, GNPTAB, GOLGA3, GPI, GSTO1, H1-4, H2AC21, H2AC4, HAL, HGS, HLA-DPA1, HPCA, HPS1, IL1R1, IL1R2, IL37, KANK1, KCNAB2,
KLB, KMT5A, L1TD1, LGALS3, LXN, LZTS1, MAP1S, MDH1, MFSD12, MICAL1, MIMS1, MLANA, MLXIP, MON1A, MT-ND1, MYH6, MYH8, MYLK3, MYO5A, MYO9B, NHSL1, NIPAL3, NKX2-3, NME1, NSMF,
OCA2, OTUD5, P2RX7, PAPLN, PCMT1, PEPD, PGPEP1, PHGDH, PIK3CD, PIP4K2A, PIP4K2B, PIR, PLEKHO2, PLXNC1, PMEL, PRKAG1, PRKD3, PRKG2, PRRX2, PRSS22, PTPRN2, QDPR, RAD23A, RNF168, RNF43,
RNMT, RPS6KA5, RTCA, RUNX1T1, S100A1, SDC3, SGCD, SGCE, SH2B3, SIX5, SLAMF6, SLC16A6, SLC17A5, SLC1A4, SLC24A5, SLC25A23, SLC25A4, SLC31A1, SLC45A2, SLC67A1, SNAPC1, SNCA, SNPH, SNX9, SOS2,
SPIDR, SPIRE1, SSH2, ST3GAL6, STAM, STX7, SYDE1, SYT11, TAF1D, TANC1, TANGO2, TEX9, THEM4, TIGD5, TIMP3, TMEM268, TMTC2, TNRC6B, TNXB, TOP3B, TPCN2, TRAF3IP2, TTF2, TTLL12, TWF2,
TYR, TYRP1, UBA2, UBAP2, UBXN8, URI1, VAT1, WARS2, WASHC2A, WASL, WDR47, WDR62, WIPF1, YWHAZ, ZBTB25, ZBTB3, ZC3H10, ZNF277, ZNF84, ZSWIM3
